# regulation of membrane depolarization

Organism: Homo sapiens
Source: Gene Ontology annotations
Aspect: biological process
Evidence codes: IBA biological aspect of ancestor; IDA direct assay; IEA electronic annotation; IMP mutant phenotype

Any process that modulates the rate, frequency or extent of membrane depolarization. Membrane depolarization is the process in which membrane potential changes in the depolarizing direction from the resting potential, usually from negative to positive.

Genes annotated directly (8):
- RANGRF (RAN guanine nucleotide release factor): involved in, IMP PMID:23420830; IEA
- HCN1 (hyperpolarization activated cyclic nucleotide gated potassium channel 1): involved in, IDA PMID:16043489; IBA; IEA
- HCN2 (hyperpolarization activated cyclic nucleotide gated potassium and sodium channel 2): involved in, IBA
- CAMK2D (calcium/calmodulin dependent protein kinase II delta): involved in, IDA PMID:22514276
- B2M (beta-2-microglobulin): involved in, IDA (happens during defense response to Gram-negative bacterium) PMID:23144825
- NEDD4L (NEDD4 like E3 ubiquitin protein ligase): involved in, IDA PMID:15217910
- HCN3 (hyperpolarization activated cyclic nucleotide gated potassium channel 3): involved in, IDA PMID:16043489; IBA
- HCN4 (hyperpolarization activated cyclic nucleotide gated potassium channel 4): involved in, IDA PMID:12750403; IDA PMID:16043489; IBA

Genes annotated directly: involved in, IEA (4):
- KISS1R (KISS1 receptor)
- NPFF (neuropeptide FF-amide peptide precursor)
- NTSR1 (neurotensin receptor 1)
- TRPC4 (transient receptor potential cation channel subfamily C member 4)

Complexes and other annotated entities (3):
- HCN1 channel complex: involved in, IDA PMID:16043489
- HCN3 channel complex: involved in, IDA PMID:16043489
- HCN4 channel complex: involved in, IDA PMID:16043489

Further genes annotated to more specific terms (38):
- CAV3 (caveolin 3)
- MIR26A1 (microRNA 26a-1)
- CLCN2 (chloride voltage-gated channel 2)
- FHL1 (four and a half LIM domains 1)
- SCN2B (sodium voltage-gated channel beta subunit 2)
- TRPM4 (transient receptor potential cation channel subfamily M member 4)
- BCL2 (BCL2 apoptosis regulator)
- SCN5A (sodium voltage-gated channel alpha subunit 5)
- SRC (SRC proto-oncogene, non-receptor tyrosine kinase)
- ABCD1 (ATP binding cassette subfamily D member 1)
- ANK3 (ankyrin 3)
- LRRK2 (leucine rich repeat kinase 2)
- GNAQ (G protein subunit alpha q)
- ALB (albumin)
- MIR1-1 (microRNA 1-1)
- DCN (decorin)
- SCN3B (sodium voltage-gated channel beta subunit 3)
- BOK (BCL2 family apoptosis regulator BOK)
- KDR (kinase insert domain receptor)
- MIR208A (microRNA 208a)
- SLMAP (sarcolemma associated protein)
- GOT1 (glutamic-oxaloacetic transaminase 1)
- PARP1 (poly(ADP-ribose) polymerase 1)
- GPD1L (glycerol-3-phosphate dehydrogenase 1 like)
- SMAD7 (SMAD family member 7)
- SCN10A (sodium voltage-gated channel alpha subunit 10)
- TBX5 (T-box transcription factor 5)
- TSPO (translocator protein)
- MYOC (myocilin)
- KISS1 (KiSS-1 metastasis suppressor)
- SCN1B (sodium voltage-gated channel beta subunit 1)
- MLLT11 (MLLT11 transcription factor 7 cofactor)
- ADCY10 (adenylate cyclase 10)
- CREB1 (cAMP responsive element binding protein 1)
- PTPN3 (protein tyrosine phosphatase non-receptor type 3)
- FZD9 (frizzled class receptor 9)
- GJA5 (gap junction protein alpha 5)
- IFI6 (interferon alpha inducible protein 6)

Identifier: GO:0003254
Parent terms: is a regulation of membrane potential; is a regulation of cellular process
Regulates: regulates membrane depolarization
Child terms with annotated genes: regulation of mitochondrial depolarization (16); regulation of atrial cardiac muscle cell membrane depolarization (9); regulation of ventricular cardiac muscle cell membrane depolarization (7); regulation of membrane depolarization during action potential (7); negative regulation of membrane depolarization (8); positive regulation of membrane depolarization (14)
